Organism: Homo sapiens
Source: KEA3, GTEx.coexp library
Content: genes co-expressed with the kinase across GTEx samples

Co-expressed genes (300):
LINC00681, TP63, TNS4, SACK1B, HR, IFFO2, CD1A, DSC3, FBXO27, TMTC3, ADAM15, LINC01550, PHLDB3, CCDC120, TMEM45A, SERPINA12, POU3F1, KRT77, SYT8, RORA, TNFRSF19, TMPRSS13, IL20RA, EFNA3, PPP1R13L,
PLA2G4E, CWH43, FGF22, RAB40C, PARD3, LORICRIN, KPRP, SPPL3, BPIFC, LCE2C, COL17A1, DEGS2, TET3, KLRF2, ACVR1B, LAMB4, LIPK, ACER1, PARD6G, SDR42E1, PKP1, ALDH3B2, OVOL1-AS1, CD207, KLC3,
TRIM29, KLF5, ALOXE3, VANGL2, SBSN, KRT80, TRPV3, C3orf52, RAPGEFL1, XG, ZNF273, GJB3, SPTLC3, AADACL2, GAL3ST4, STK24, CENPP, NKPD1, RPS6KB2, RDH12, GSDMA, NLRP10, TOP6BL, PPP1R14C, WNT7B,
ELL3, ZNF57, BARD1, IGFL2, TLCD3A, CARD14, C6orf15, TFAP2C, IL36B, PSAPL1, LIPM, PERP, CASZ1, CHD8, IDE, KRT23, LYPD5, SDC1, FOXN1, LRIT2, DEGS1, IL37, HS3ST6, EPHX3, TCHP,
OR5P3, CDX4, ANKRD35, CERS3, POF1B, MLIP-IT1, CASP14, KRT10, CDHR1, APCDD1, FBXO28, SGPL1, COL7A1, ZNF750, IL17RE, CPA4, DAAM1, DMKN, POU2F3, CAMSAP3, MBTD1, TTC39B, DSG1, ETV3, IRX3,
PLEKHN1, EGFR, KLK7, ADGRF2P, LINC02067, INKA1, CHP2, TMEM86A, EFNA4, EVPL, ABCA12, EEF2K, ACAD9, LYPD6B, GJB5, CLEC2A, EXPH5, KLK11, WNT16, RNF227, IRX4, TENT5B, VPS13D, HOPX, GAN,
KLF8, CCL27, IL38, KLF3, SMAD5-AS1, ALOX12B, GLTP, IGFL3, CNOT2, KRT14, ATP7A, SERPINB8, CDSN, TMEM254, LYSMD4, INAVA, LCE1A, LYPD3, RDH13, OVCH2, GGT6, SLC46A2, LCE1C, DLX3, LONRF1,
SERPINB12, UNC93A, DSP, EPHB3, BLMH, CBLC, HOXC13-AS, LY6G6C, LGALSL, AHNAK2, KRTDAP, PGLYRP3, WNT4, TYR, IL36RN, FLG, SIK1, KCNK7, SACK1C, LDB1, AJUBA, LCE2B, OR5P2, PNPLA1, NR1D1,
DSC1, NECTIN4, MIDEAS, C2CD4D, LINC00640, SLC10A6, SP6, GPNMB, CARD18, GRHL2, PNLIPRP3, WNT3, ZNF440, GATA3, ADGRF4, TUFT1, PLA2G2F, GJB4, ARHGEF19, DCT, ELOVL4, PTPN13, TFAP2A, XKRX, PLA2G4E-AS1,
GRHL1, BNIPL, SLC39A2, ATP6V1C2, EDDM13, CLDN1, ABHD12B, DAPL1, KRT2, TINCR, LRP4-AS1, SDR9C7, NIPAL1, SERPINB5, IL18, TRPM1, CALML5, CYP27C1, HELT, WFDC5, IPPK, REEP4, VAV3, CLTB, IL36R,
DNMBP, FLG2, GPR87, PLA2G4F, ASPRV1, RARG, ARHGEF5, STARD5, ESRP1, THEM5, GPRIN2, CDC42BPG, VPS36, IL20RB, UGT3A2, TGM5, JUP, HNRNPA1P33, KRT1, SERPINB7, KLF4, PGLYRP4, SACK1G, CAPNS2, RALBP1,
SPTSSB, LINC01805, SDR16C5, LCE5A, BICD2, LINC01254, TANC1, LAD1, MLANA, PKP3, IRF6, RNF39, KLK5, LGALS7, CYP4F22, KPLCE, TRIM35, LRIG3, LINC02247, DLX5, LCE1B, MYCL, NIPAL4, CTNNBIP1, RAB38

Kinase: ACVR2A (activin A receptor type 2A)
